# Zinc Ion Binding (GO:0008270)

Organism: Homo sapiens
Source: Enrichr library GO Molecular Function 2026
Set type: genes annotated to a Gene Ontology molecular function
Resource: http://www.geneontology.org/

Genes (372):
TRAF7, RNF125, MME, LNPEP, BHMT, ALPP, RNF2, CALB1, ADH5, NQO2, CPA2, MT1E, ENPP3, MT2A, CHD3, TNFSF10, SLC39A4, MT1B, PARP1, SOD1, MT1H, SMPDL3B, MMP13, AIRE, BMI1,
CBLC, ZMYND8, FBXL19, SKI, ADAMTS13, SEMG1, SMAD3, WDFY1, S100B, ZNG1E, CBLB, SORD, ENPP5, MT1X, SEC24D, ACE, MMP23B, TET3, S100A8, NUDT3, PEX10, PGGT1B, SEC24C, SEC23A, CA2,
RBSN, S100A5, KDM1B, RPH3A, GDA, SEC24B, TARS1, MMP17, RASSF1, RPS29, MT1F, IKZF5, GALT, CIZ1, KDM7A, PIAS4, SLC4A8, PIAS2, D2HGDH, PAPPA2, IDE, ZNF282, SLFN13, TRIM28, APOBEC3F,
KDM4C, MMP8, EGR1, ZNF146, NT5E, RNF7, PHF2, ZNF92, SEMG2, ZEB1, RASGRP1, APOBEC3G, SUV39H2, BRCA1, TIMM10, NSD1, QPCTL, CDADC1, ECE1, BAZ1B, ITPR3, RNF8, PHF5A, ZNF22, CA9,
TET2, CAD, CDIP1, TRIM2, WT1, APOBEC1, PRM2, RGN, THAP1, ZNF3, LIMS1, TAB2, S100A13, DUSP12, UBA5, ADAMDEC1, ZNG1C, KDM5C, ZIM2, ALPI, UPB1, QPCT, PHF8, ZACN, MORC2,
ACMSD, RNF112, SIAH1, TNKS, ITGB1BP2, ERAP2, GLO1, TK1, S100A7, ZNG1B, RNF11, SIVA1, ZCCHC4, TRIM24, ACER3, PRIMPOL, RC3H1, LANCL1, MMP1, LITAFD, BIRC2, CRIP1, ACR, RABIF, ZNF75D,
ZMYND11, RCHY1, TNP2, S100A9, MDM2, PTGR2, EPRS1, ADAMTS4, ZNF184, MMP16, ADH6, GRIN2B, MMP15, LTA4H, EEA1, ZNF93, POLR1A, USP16, MYRIP, ADH1B, TIMM13, CXXC4, SNCA, PTPN1, RNF5,
CSRP1, SMPD1, KLF7, RXRA, P2RX4, ZNF195, TET1, KNG1, PRKN, BHMT2, TIMP1, CRIP2, SIRT6, USP33, GCH1, MYCBP2, ZNF593, ARIH2, MMP12, ZMPSTE24, FNTB, SLU7, PDXK, POLR2I, ZNF675,
PAPPA, TIMP2, HDAC10, SAP30L, ADAM33, KMT2A, MMP9, PPARG, BLM, MSRB3, KMT2B, KDM2B, ADAM30, CXXC5, KDM5A, GLI2, RPS27, RICTOR, RAG1, TMEM163, CHD4, ZNF208, RABGGTB, TRPS1, TP53,
MMP2, HRG, ZNF331, MT1A, CD4, ZBTB48, DHX58, KDM5B, CHMP1A, ZFYVE1, POLR3A, DNAJC24, ZFPM2, ADAMTS3, PAM, ASAH2, PDE2A, SIRT3, ZNF711, POLR3B, THAP11, MYT1, SEC24A, MMP10, TIMM8B,
ADH4, POLR2A, CLIP1, ENPP2, PHF14, SHH, MNAT1, TRIM54, MMP20, GLRA1, POLR2L, RBAK, KDM2A, PRIM1, LCN1, ZFPL1, DPEP1, GRIN2A, S100A12, HDAC4, SHANK3, CALR, HHIP, RNPEP, MEFV,
KDM4A, RNF26, CZIB, ZNF205, BBOX1, ADH1A, MSRB2, CTCF, ALKBH8, MSRB1, ZNF8, DPYS, SNRPC, ADA2, ZNF214, ARIH1, CHORDC1, POLR3K, ZNF90, MDM4, ZKSCAN5, KAT6A, BIRC5, SAMHD1, MT1G,
ZDHHC20, ZNF212, CYLD, ZBTB32, ZNF117, BKGD, ERAP1, MT3, MBD1, KLF4, MT1M, ALAD, SIRT5, POLR2K, POLA1, ZNF185, SIRT2, PML, TIMM9, IKZF4, TAB3, PITRM1, ADH1C, APIP, NAPEPLD,
PLSCR1, ZNF91, ESCO1, PRDM2, ZDHHC15, PHEX, KPNB1, ARHGEF2, ZMYM2, LACTB2, ZNF2, SMPDL3A, GTF2B, MMP14, ENPP7, LITAF, SLC30A8, POLR1B, ENPP1, ZNG1A, ZFP37, ADAM8, TRIM8, RAG2, ISCU,
ZNF84, HIF1AN, CDO1, ATP13A2, RIGI, ADH7, ADA, PEX12, DHH, NRG1, CDA, ACE2, TES, CA12, ZNG1F, NUDT12, PLA2G15, DPP3, IFIH1, NAALADL1, UHRF1, DPF3
